Organism: Homo sapiens
Source: Enrichr library Rummagene kinases
Set type: gene sets mined from supplementary tables of open-access papers
Resource: https://rummagene.com/

Genes (50):
AKT2, ARHGEF12, BCL10, BCL3, CALM1, CALM2, CD209, CHUK, EGR2, HRAS, IKBKB, IKBKE, IKBKG, IRF1, ITPR1, ITPR2, ITPR3, KRAS, KSR1, LSP1, MAP3K14, MAPK1, MAPK10, MAPK11, MAPK13,
MAPK14, MAPK3, MAPK8, MAPKAPK2, MDM2, NFATC2, NFKB1, NFKB2, NFKBIA, NLRP3, NRAS, PAK1, PIK3CD, PLCG2, PLK3, PRKCD, PTPN11, RAF1, RELA, RHOA, RRAS, RRAS2, SRC, STAT1, SYK

Gene set: PMC7657020-mmc5.xlsx-c Type Lectin pathway-AKT1 AKT1
Study: PMC7657020
